Organism: Homo sapiens
Source: DGIdb

Targets (6):
- MEN1 (menin 1): DTC
- AR (androgen receptor): DTC
- MAPK1 (mitogen-activated protein kinase 1): DTC
- USP1 (ubiquitin specific peptidase 1): DTC
- KMT2A (lysine methyltransferase 2A): DTC
- CYP3A4 (cytochrome P450 family 3 subfamily A member 4): DTC

Compound: CHLORHEXIDINE HYDROCHLORIDE
